Organism: Macaca mulatta
Source: Gene Ontology annotations
Aspect: molecular function
Evidence codes: IEA electronic annotation

Genes annotated directly (1):
- PRODH2 (proline dehydrogenase 2): enables, IEA

Further genes annotated to more specific terms (31):
- AASS (aminoadipate-semialdehyde synthase)
- AIFM2 (AIF family member 2)
- ALDH1L1 (aldehyde dehydrogenase 1 family member L1)
- ALDH1L2 (aldehyde dehydrogenase 1 family member L2)
- ALDH4A1 (aldehyde dehydrogenase 4 family member A1)
- BLVRB (biliverdin reductase B)
- CRYM (crystallin mu)
- DHFR (dihydrofolate reductase)
- DHFR2 (dihydrofolate reductase 2)
- DMGDH (dimethylglycine dehydrogenase)
- ETFDH (electron transfer flavoprotein dehydrogenase)
- F6SNN4
- F6ZGT2
- LOC114670386 (proline dehydrogenase 1, mitochondrial)
- LOC697008 (pyrroline-5-carboxylate reductase 2 pseudogene)
- MTG1 (mitochondrial ribosome associated GTPase 1)
- MTHFD1 (methylenetetrahydrofolate dehydrogenase, cyclohydrolase and formyltetrahydrofolate synthetase 1)
- MTHFD1L (methylenetetrahydrofolate dehydrogenase (NADP+ dependent) 1 like)
- MTHFD2 (methylenetetrahydrofolate dehydrogenase (NADP+ dependent) 2, methenyltetrahydrofolate cyclohydrolase)
- MTHFD2L (methylenetetrahydrofolate dehydrogenase (NADP+ dependent) 2 like)
- MTHFR (methylenetetrahydrofolate reductase)
- NOXRED1 (NADP dependent oxidoreductase domain containing 1)
- PAOX (polyamine oxidase)
- PIPOX (pipecolic acid and sarcosine oxidase)
- PRODH (proline dehydrogenase 1)
- PYCR1 (pyrroline-5-carboxylate reductase 1)
- PYCR2 (pyrroline-5-carboxylate reductase 2)
- PYCR3 (pyrroline-5-carboxylate reductase 3)
- QDPR (quinoid dihydropteridine reductase)
- SARDH (sarcosine dehydrogenase)
- SMOX (spermine oxidase)

GO term: oxidoreductase activity, acting on the CH-NH group of donors
Catalysis of an oxidation-reduction (redox) reaction in which a CH-NH group acts as a hydrogen or electron donor and reduces a hydrogen or electron acceptor.
Identifier: GO:0016645
Parent terms: is a oxidoreductase activity
Child terms with annotated genes: oxidoreductase activity, acting on the CH-NH group of donors, NAD or NADP as acceptor (21); oxidoreductase activity, acting on the CH-NH group of donors, oxygen as acceptor (4); oxidoreductase activity, acting on the CH-NH group of donors, quinone or similar compound as acceptor (5); oxidoreductase activity, acting on the CH-NH group of donors, flavin as acceptor (2)
